positive regulation of neutrophil differentiation
Macaca mulatta, Gene Ontology annotations

Any process that activates or increases the frequency, rate or extent of neutrophil differentiation.

Identifier: GO:0045660
Synonyms: up regulation of neutrophil differentiation; up-regulation of neutrophil differentiation; upregulation of neutrophil differentiation
Parent terms: is a positive regulation of granulocyte differentiation; is a regulation of neutrophil differentiation
Regulates: positively regulates neutrophil differentiation
Aspect: biological process
Evidence codes: IBA biological aspect of ancestor; IEA electronic annotation

Genes annotated directly (1):
- EVI2B (ecotropic viral integration site 2B): involved in, IBA; IEA
